Organism: Mus musculus
Source: Mouse Genome Informatics, Mammalian Phenotype annotations of single-gene genotypes

Genes whose perturbation gives this phenotype (40):
- Actb (actin, beta): Actb<em1Erv>/Actb<em1Erv> PMID:30012594
- Adgrv1 (adhesion G protein-coupled receptor V1): Adgrv1<tm1Pwh>/Adgrv1<tm1Pwh> PMID:16775142; Adgrv1<tm1Msat>/Adgrv1<tm1Msat> PMID:17567809; Adgrv1<frings>/Adgrv1<frings> PMID:15820310; 1 more
- Atp2b2 (ATPase, Ca++ transporting, plasma membrane 2): Atp2b2<Elfin>/Atp2b2<+> PMID:21325754
- Atp8b1 (ATPase, class I, type 8B, member 1): Atp8b1<tm1Nbf>/Atp8b1<tm1Nbf> PMID:19478059
- Bbs1 (Bardet-Biedl syndrome 1): Bbs1<Gt1Nk>/Bbs1<Gt1Nk> PMID:16170314
- Casp3 (caspase 3): Casp3<tm1Flv>/Casp3<tm1Flv> PMID:11251216
- Cdh23 (cadherin related 23 (otocadherin)): Cdh23<v-Alb>/Cdh23<v-Alb> PMID:11138008; Cdh23<v-2J>/Cdh23<v-2J> PMID:11138008; Cdh23<v-ngt>/Cdh23<v-ngt> PMID:11322776; 5 more
- Cib2 (calcium and integrin binding family member 2): Cib2<em1Xuzg>/Cib2<em1Xuzg> PMID:29255404
- Clrn1 (clarin 1): Clrn1<tm1.1Kuna>/Clrn1<tm1.1Kuna> PMID:19414487; Clrn1<tm1.2Ugpa>/Clrn1<tm1.2Ugpa> PMID:29985171
- Elmod3 (ELMO/CED-12 domain containing 3): Elmod3<em1Jili>/Elmod3<em1Jili> PMID:31628468
- Espn (espin): Espn<tm1Pgg>/Espn<tm1Pgg> PMID:26926603
- Espnl (espin-like): Espnl<em1Pgg>/Espnl<em1Pgg> PMID:26926603
- Gfi1 (growth factor independent 1 transcription repressor): Gfi1<tm1Tmo>/Gfi1<tm1Tmo> PMID:15254021; Gfi1<tm1Sho>/Gfi1<tm1Sho> PMID:12441305
- Gpsm2 (G-protein signalling modulator 2 (AGS3-like, C. elegans)): Gpsm2<tm1.2Fuma>/Gpsm2<tm1.2Fuma> PMID:26662512
- Grxcr1 (glutaredoxin, cysteine rich 1): Grxcr1<pi-Tg(Eno2-Gabrb3)0370Brll>/Grxcr1<pi-Tg(Eno2-Gabrb3)0370Brll> PMID:15347914
- Grxcr2 (glutaredoxin, cysteine rich 2): Grxcr2<tm1Dck>/Grxcr2<tm1Dck> PMID:30157177
- Ildr1 (immunoglobulin-like domain containing receptor 1): Ildr1<Gt(D178D03)Wrst>/Ildr1<Gt(D178D03)Wrst> PMID:25217574
- Lhfpl5 (lipoma HMGIC fusion partner-like 5): Lhfpl5<tm1Kjn>/Lhfpl5<tm1Kjn> PMID:17876667
- m12Anu: m12Anu/m12Anu PMID:24086324
- Mif (macrophage migration inhibitory factor (glycosylation-inhibiting factor)): Mif<tm1Mky>/Mif<tm1Mky> PMID:25194790
- Msrb3 (methionine sulfoxide reductase B3): Msrb3<tm1Hyk>/Msrb3<tm1Hyk> PMID:24191262
- Myo7a (myosin VIIA): Myo7a<Hdb>/Myo7a<Hdb> PMID:15389316; Myo7a<Hdb>/Myo7a<+> PMID:15389316; Myo7a<Hdb>/Myo7a<4626SB> PMID:15389316; 3 more
- Pax8 (paired box 8): Pax8<tm1Pgr>/Pax8<tm1Pgr> PMID:14981357
- Pcdh15 (protocadherin 15): Pcdh15<av-5J>/Pcdh15<av-5J> PMID:15811708; Pcdh15<av-3J>/Pcdh15<av-3J> PMID:11124469; Pcdh15<av-6J>/Pcdh15<av-6J> PMID:16887306; 2 more
- Pdzd7 (PDZ domain containing 7): Pdzd7<tm1a(EUCOMM)Wtsi>/Pdzd7<tm1a(EUCOMM)Wtsi> PMID:24334608
- Pls1 (plastin 1 (I-isoform)): Pls1<tm1Fri>/Pls1<tm1Fri> PMID:25124451
- Pou4f3 (POU domain, class 4, transcription factor 3): Pou4f3<tm1Xia>/Pou4f3<tm1Xia> PMID:15254021; Pou4f3<ddl>/Pou4f3<ddl> PMID:15254021
- Ptprq (protein tyrosine phosphatase receptor type Q): Ptprq<tm1Bow>/Ptprq<tm1Bow> PMID:14534255; Ptprq<tm2Bow>/Ptprq<tm2Bow> PMID:14534255
- rda: rda/rda PMID:22558334
- Rdx (radixin): Rdx<tm1Sts>/Rdx<tm1Sts> PMID:15314067
- Rest (RE1-silencing transcription factor): Rest<tm1.2Bban>/Rest<+> PMID:29961578
- Ripor2 (RHO family interacting cell polarization regulator 2): Ripor2<tm1(KOMP)Vlcg>/Ripor2<tm1(KOMP)Vlcg> PMID:27269051
- Strc (stereocilin): Strc<tm1Ugds>/Strc<tm1Ugds> PMID:18849963
- Tmc1 (transmembrane channel-like gene family 1): Tmc1<nice>/Tmc1<nice> PMID:22330676; Tmc1<stitch>/Tmc1<stitch> PMID:22330676; Tmc1<baringo>/Tmc1<baringo> PMID:22330676
- Tmprss3 (transmembrane protease, serine 3): Tmprss3<m1Ingm>/Tmprss3<m1Ingm> PMID:21454591
- Triobp (TRIO and F-actin binding protein): Triobp<tm1Tbf>/Triobp<tm1Tbf> PMID:20510926
- Tshr (thyroid stimulating hormone receptor): Tshr<hyt>/Tshr<hyt> PMID:10575115
- Ush1c (USH1 protein network component harmonin): Ush1c<dfcr-2J>/Ush1c<dfcr-2J> PMID:14519688; Ush1c<dfcr>/Ush1c<dfcr> PMID:14519688; Ush1c<tm1.1Ugds>/Ush1c<tm1.1Ugds> PMID:18339676; 1 more
- Ush1g (USH1 protein network component sans): Ush1g<js>/Ush1g<js> PMID:1442008; Ush1g<tm1.2Ugds>/Ush1g<tm1.2Ugds> PMID:21436032
- Whrn (whirlin): Whrn<wi>/Whrn<wi> PMID:12124769; Whrn<wi>/Whrn<wi> PMID:27117407; Whrn<tm1Tili>/Whrn<tm1Tili> PMID:20502675; 1 more

Further genes annotated to more specific terms (29):
Fat4, Osbpl2, Eya1, Cacna1d, Baiap2l2, Nr2f1, Bbs4, Ptk7, Usp53, Actg1, Cdc14a, Mks1, Synj2, Vangl2, Wfs1, Celsr1, Myo15a, Atoh1, Mkks, Cldn9, Lrp6, Myo6, Pou1f1, Sec24b, Tprn,
Fscn2, Cldn14, Cobl, Kcne1

Phenotype: abnormal outer hair cell stereociliary bundle morphology
any structural anomaly or disruption of the typical V or W-like pattern of arrangement of mechanosensitive hair bundles located at the apical end of cochlear OHCs; each hair bundle is normally composed of ~100 nonmotile, actin-filled microvilli (stereocilia) arranged in rows of increasing height and coupled to one another by morphologically distinct links: tip links, horizontal top connectors, shaft connectors, and ankle links; most hair bundles also possess a single motile kinocilium immediately adjacent to the tallest (outermost) row of stereocilia; a fifth link type, the kinocilial link, connects the kinocilium to its neighboring stereocilia
Identifier: MP:0004527
Synonyms: abnormal OHC bundles; abnormal OHC stereocilia; abnormal OHC stereociliary bundles
Parent terms: is a abnormal cochlear outer hair cell morphology; is a abnormal cochlear hair cell stereociliary bundle morphology
Child terms with annotated genes: abnormal orientation of outer hair cell stereociliary bundles (25); fused outer hair cell stereocilia (8); decreased outer hair cell stereocilia number (20); absent outer hair cell stereocilia (10); abnormal outer hair cell kinocilium morphology (10); abnormal outer hair cell stereocilia length (5)
